clathrin binding
Candida albicans SC5314, Gene Ontology annotations

Binding to a clathrin heavy or light chain, the main components of the coat of coated vesicles and coated pits, and which also occurs in synaptic vesicles.

Identifier: GO:0030276
Parent terms: is a protein binding
Child terms with annotated genes: clathrin heavy chain binding (2); clathrin light chain binding (2)
Aspect: molecular function
Evidence codes: IBA biological aspect of ancestor; IEA electronic annotation

Genes annotated directly (2):
- APL1: enables, IEA
- SLA2 (Sla2p): enables, IEA

Genes annotated directly: enables, IBA (4):
FGR32, CAALFM_C307280CA, ENT3, ENT2

Further genes annotated to more specific terms (3):
CLC1, CAALFM_C400590CA, CHC1
